GO term: cytosolic transport
Species: Dictyostelium discoideum
Database: Gene Ontology annotations
Description: The directed movement of substances or organelles within the cytosol.
Identifier: GO:0016482
Parent terms: is a intracellular transport
Child terms with annotated genes: Golgi to endosome transport (4); retrograde transport, endosome to Golgi (36); Golgi to lysosome transport (1)
Aspect: biological process
Evidence codes: IEA electronic annotation

Genes annotated directly (1):
- ap1s2 (sigma adaptin): involved in, IEA

Further genes annotated to more specific terms (40):
trappc10-2, vps54, DDB_G0285943, DDB_G0269368, DDB_G0287445, vps35, vps52A, vps52B, DG1122, tmem50, DDB_G0278601, vps5, DDB_G0281891, apm4, DDB_G0293128, DDB_G0280921, vps26, vps29, DDB_G0274803, vps55, DDB_G0293284, vps52C, DDB_G0282873, rab14, DDB_G0284973,
DDB_G0276221, DDB_G0281709, ap1g1, DDB_G0278227, trappc10-1, trappc2, DDB_G0285711, DDB_G0281353, DDB_G0285901, trappc2l, DDB_G0290629, DDB_G0292878, DDB_G0285655, DDB_G0279477, rab6
